Organism: Mus musculus
Source: DIANA-TarBase v9

Targets supported by Microarrays (17):
- Ccnd2 (cyclin D2)
- Ccl2 (C-C motif chemokine ligand 2)
- Cnep1r1 (CTD nuclear envelope phosphatase 1 regulatory subunit 1)
- Zfp568 (zinc finger protein 568)
- Crb2 (crumbs family member 2)
- Gatad2b (GATA zinc finger domain containing 2B)
- Slpi (secretory leukocyte peptidase inhibitor)
- Zranb2 (zinc finger, RAN-binding domain containing 2)
- Lpin2 (lipin 2)
- Smug1 (single-strand selective monofunctional uracil DNA glycosylase)
- Pdia3 (protein disulfide isomerase associated 3)
- Spp1 (secreted phosphoprotein 1)
- Rrp1b (ribosomal RNA processing 1B)
- Htatsf1 (HIV TAT specific factor 1)
- Pi4k2b (phosphatidylinositol 4-kinase type 2 beta)
- Pals1 (protein associated with LIN7 1, MAGUK family member)
- Tbc1d16 (TBC1 domain family, member 16)

microRNA: mmu-miR-466d-3p
